abscisic aldehyde oxidase activity
Arabidopsis thaliana, Gene Ontology annotations

Catalysis of the reaction: a 2-cis-(+)-abscisic aldehyde + H2O + O2 = 2-cis-(+)-abscisate + H+ + H2O2.

Identifier: GO:0010293
Parent terms: is a aryl-aldehyde oxidase activity
Aspect: molecular function
Evidence codes: EXP inferred from experiment; IDA direct assay; IEA electronic annotation

Genes annotated directly (1):
- AAO3 (abscisic aldehyde oxidase 3): enables, EXP PMID:10972874; IDA PMID:11050171; IEA
